Organism: Danio rerio
Source: ZFIN single-gene phenotypes, by affected structure or process
Aspect: zebrafish anatomy

Genes whose perturbation gives this phenotype (3):
- pip5k1aa (phosphatidylinositol-4-phosphate 5-kinase, type I, alpha, a): (apical-basal polarity) TU + MO1-pip5k1aa ZDB-PUB-181016-17; (apical side mislocalised) TU + MO1-pip5k1aa ZDB-PUB-181016-17
- pip5k1ab (phosphatidylinositol-4-phosphate 5-kinase, type I, alpha, b): (apical-basal polarity) TU + MO2-pip5k1ab ZDB-PUB-181016-17; (apical side mislocalised) TU + MO2-pip5k1ab ZDB-PUB-181016-17
- pip5k1ca (phosphatidylinositol-4-phosphate 5-kinase, type I, gamma a): (apical side mislocalised) TU + MO1-pip5k1ca ZDB-PUB-181016-17; (apical-basal polarity) TU + MO1-pip5k1ca ZDB-PUB-181016-17

Phenotype: pronephric glomerular capsule epithelium
Simple squamous epithelium that lines the capsule of the pronephric glomerulus.
Identifier: ZFA:0005311
Synonyms: pronephric parietal epithelial layer
Parent terms: is a anatomical entity; is a simple squamous epithelium; part of pronephric glomerular capsule
